Organism: Homo sapiens
Source: miEAA, miRPathDB GO Biological process mature

microRNAs (10):
hsa-miR-29b-3p hsa-miR-378b hsa-miR-133b hsa-miR-422a hsa-miR-574-3p hsa-miR-200a-3p hsa-miR-155-5p hsa-miR-125b-5p hsa-miR-223-3p hsa-miR-21-5p

microRNA set: salivary gland morphogenesis
